budding: normal (cincreasin)
Saccharomyces cerevisiae S288C, Saccharomyces Genome Database phenotype annotations

Parent terms: is a budding: normal

Genes whose perturbation gives this phenotype (1):
- BUB2 (Bub2p): null, classical genetics PMID:15936280
